Organism: Mus musculus
Source: Mouse Genome Informatics, Mammalian Phenotype annotations of single-gene genotypes

Genes whose perturbation gives this phenotype (2):
- Tbx18 (T-box18): Tbx18<tm2Akis>/Tbx18<tm2Akis> PMID:22984617
- Wt1 (WT1 transcription factor): Wt1<tm1Jae>/Wt1<tm1Jae> PMID:22984617

Phenotype: abnormal pleuropericardial membrane morphology
any structural anomaly of the membrane formed by the paired folds that grow out from the lateral part of the body wall; the folds fuse and meet with the dorsal and ventral mesentery of the foregut, separating the pleural cavities from the pericardial cavity
Identifier: MP:0012496
Synonyms: abnormal pleuropericardial folds morphology
Parent terms: is a abnormal embryonic tissue morphology
